# cerebellar hyplasia/atrophy, epilepsy, and global developmental delay

Organism: Xenopus tropicalis
Source: Alliance of Genome Resources disease annotations
Evidence codes: IEA electronic annotation

A syndrome with a cerebellar malformation as a major feature characterized by cerebellar hypoplasia, bilateral retinal pigmentary changes, intellectual disability that can range from mild to moderate and pronounced language development delay. It presents with early developmental delay, central and peripheral non-progressive visual impairment or asymptomatic retinal changes, hypotonia, non-progressive ataxia and nystagmus.

Associated genes (3):
- ncoa7 (nuclear receptor coactivator 7): implicated via orthology, IEA based on mtd (Dme)
- oxr1 (oxidation resistance 1): implicated via orthology, IEA based on OXR1 (Hsa), mtd (Dme)
- tldc2 (TBC/LysM-associated domain containing 2): implicated via orthology, IEA based on mtd (Dme)

Identifier: DOID:0070339
Synonyms: ISOLATED CEREBELLAR HYPOPLASIA/AGENESIS; OXR1-RELATED CONDITION
Parent terms: is a cerebellar hypoplasia; is a syndrome
